# regulation of hormone biosynthetic process (GO:0046885)

Organism: Homo sapiens
Source: miEAA, GO Annotations indirect mature

microRNAs (90):
hsa-miR-3679-5p, hsa-miR-629-3p, hsa-miR-6832-3p, hsa-miR-4713-3p, hsa-miR-8060, hsa-miR-4689, hsa-miR-578, hsa-miR-4639-3p, hsa-miR-338-5p, hsa-miR-4713-5p, hsa-miR-513a-3p, hsa-miR-1243, hsa-miR-222-5p, hsa-miR-582-3p, hsa-miR-124-3p, hsa-miR-4287, hsa-miR-3140-3p, hsa-miR-7113-3p, hsa-miR-3606-3p, hsa-miR-4519, hsa-miR-548t-5p, hsa-miR-3190-5p, hsa-miR-6878-3p, hsa-miR-3922-3p, hsa-miR-3129-5p,
hsa-miR-936, hsa-miR-5692a, hsa-miR-140-3p, hsa-miR-548ah-5p, hsa-miR-4312, hsa-miR-3124-3p, hsa-miR-4668-3p, hsa-miR-93-5p, hsa-miR-98-5p, hsa-miR-769-3p, hsa-miR-3160-3p, hsa-miR-6744-3p, hsa-miR-523-3p, hsa-miR-891a-5p, hsa-miR-1180-5p, hsa-miR-571, hsa-miR-450b-3p, hsa-miR-127-5p, hsa-miR-211-5p, hsa-miR-6845-3p, hsa-miR-448, hsa-miR-199b-3p, hsa-miR-3688-3p, hsa-miR-6794-3p, hsa-miR-199a-3p,
hsa-miR-548m, hsa-miR-219a-1-3p, hsa-miR-3928-3p, hsa-miR-8075, hsa-miR-204-5p, hsa-miR-7114-3p, hsa-miR-513c-3p, hsa-miR-5010-3p, hsa-miR-6077, hsa-miR-206, hsa-miR-1224-5p, hsa-miR-147a, hsa-miR-4699-3p, hsa-miR-3176, hsa-miR-1261, hsa-miR-125b-5p, hsa-miR-4469, hsa-miR-541-5p, hsa-miR-1231, hsa-miR-656-5p, hsa-miR-638, hsa-miR-3915, hsa-miR-548az-5p, hsa-miR-485-5p, hsa-miR-670-3p,
hsa-miR-6858-5p, hsa-miR-4757-5p, hsa-miR-4502, hsa-miR-4685-3p, hsa-miR-1238-3p, hsa-miR-4767, hsa-miR-1185-5p, hsa-miR-4444, hsa-miR-4423-5p, hsa-miR-3609, hsa-miR-6818-5p, hsa-miR-7843-3p, hsa-miR-5683, hsa-miR-6867-3p, hsa-miR-3978
